USF2 (upstream transcription factor 2, c-fos interacting)
Homo sapiens, ChEA3 tissue library, ovary

Content: genes co-expressed with the factor in samples of this tissue

Co-expressed genes (300):
PAK4, LSR, RNF44, CAPN1, AKT2, SDF4, DYRK1B, GRK6, SUPT5H, RBM42, CCDC102A, PRPF31, CORO1B, CDK18, CABLES2, SDF2L1, PRKCSH, RAB6B, VEGFB, CNOT3, SART1, SCAMP4, PRRT3, VPS51, TAB1,
SAMD4B, NPEPL1, RAI1, FAAP20, TECPR1, ZNF512B, LRP3, FBL, SCYL1, CCDC22, CSK, GRK2, GDPD5, KIAA2013, BTBD2, DDX49, RBM38, TLE5, UBXN6, INTS11, PHF8, PTGES3P2, TMC4, GMEB2, MIB2,
NTHL1, PRELID1, EEFSEC, COPE, PLD3, KMT2B, MED16, TEDC1, LRRC32, MRPS34, GATD3, FAM171A2, PEPD, FNDC10, FLOT2, TMEM125, ATP13A2, OGFR, FBXO44, ENTREP3, CPTP, UBE2J2, RMND5B, FBXL14, UPF1,
NFKBIB, PLEKHB1, ADORA1, RP11-350E12.5, EPN3, SERPINH1, MTCL2, PRKCZ, PLEKHM2, PACS2, LSM14B, RP11-169K16.8, RNF208, ATP13A1, NDUFV1, SLC27A3, MED29, HAUS5, KRT8P19, RNPEPL1, IRAK1, NLRX1, ZNF653, LMAN2, SPATC1L,
ATG4D, MAN2A2, MOGS, SSU72, CACNG4, MTG2, TMEM129, RABL6, ARHGEF16, TM7SF2, IPO4, TUT1, CTDSP1, PCNX3, CDK11B, LMNA, HDAC7, FAM174C, NT5M, SLC12A9, AHDC1, GRAMD1A, RHBDD3, MPND, DBP,
B3GALT6, B4GALT7, SEMA4C, MCM3AP, FZR1, ROM1, ADGRE5, KLRG2, SMIM1, RNH1, RNF31, LRSAM1, DLX3, TKFC, KLC2, PHRF1, D2HGDH, PNMA6A, C19orf47, CORO1A, ZER1, NELFB, ADRM1, PPL, SOX12,
TFPT, COQ8B, NCOR2, MEPCE, RP11-7D5.2, GIPC1, TLE2, PRX, ECI1, TRABD, HSPA12B, MARCHF9, CCM2, PNPLA2, JUP, HCFC1, CTDP1, WFS1, SHISA5, ANAPC2, AC017081.2, BMP7, SDHAF1, FKBP8, SNX8,
SLC67A1, PLOD3, TAF10, FAM117A, KRT19, AC104534.3, GPS1, DNAJC5, AC018738.2, TOP1MT, REEP4, MBOAT7, HNRNPA1L3, RPS24P13, ARHGEF17, CHMP4B, HSPBP1, PPP1R9B, GALNS, DPP7, TUBGCP2, TMEM8B, CNNM3, P2RY11, LHPP,
NOC2L, PCIF1, MAP3K10, PTPN23, SOX13, CCS, SREBF1, PTDSS2, ESRRA, GLIS2, CCDC85C, RNF187, RPS16, ELMO3, KRT8, AGRN, AKT1, SEMA5B, THAP11, PRKD2, CRIP2, ZBTB17, SLC25A10, TMEM201, TMEM161A,
TWF2, AC108479.2, GRINA, TCF3, BAHD1, DCAF15, NPRL3, DAB2IP, COMT, SEMA3F, HYAL2, TRAF7, RABEP2, NHERF2, EPHB4, MAZ, DVL3, EP400, GGT7, GPR137, SLC39A7, HDAC10, ADAM15, ZNF444, FOXO4,
SELENOV, PRMT6, BICDL2, GMPPB, MTG1, MGAT4B, ARFGAP1, LTBP3, RPS9, CHERP, WSCD2, XXYLT1, PTOV1, PLXNB2, GET4, PWWP2B, HRAS, CTBP1, LDLRAP1, LZTS2, RP3-342P20.2, IRF2BP1, THAP3, THRSP, VAC14,
SUSD2, CASKIN2, TBC1D22A, RAB11B, FASTK, EIF3CL, ATP2A3, AC090498.1, DVL1, LLGL1, PRR12, IKZF4, ZBTB45, KCTD21, TMEM184A, BOLA2B, RP11-483K5.2, ABHD8, SAMD10, MED24, RAB11FIP4, MAU2, RUSF1, SPATA2, TCEA2
